# sickle cell-hemoglobin c disease syndrome

Organism: Homo sapiens
Source: GenCC gene-disease validity submissions

Genes (1):
- HBB (hemoglobin subunit beta): supportive (autosomal recessive, Orphanet) PMID:20301551

Identifier: MONDO:0016669
